# lapillus

Organism: Danio rerio
Source: ZFIN single-gene phenotypes, by affected structure or process
Aspect: zebrafish anatomy

Otolith part of utricle.

Genes whose perturbation gives this phenotype (20):
- cod: (decreased size) cod<jj465/jj465> (AB) ZDB-PUB-070629-12
- ter: (decreased size) ter<jj78/jj78> (AB) ZDB-PUB-070629-12
- chd7 (chromodomain helicase DNA binding protein 7): (decreased size) chd7<ncu101/+> (TL) ZDB-PUB-230131-32; (decreased amount) chd7<ncu101/+> (TL) ZDB-PUB-230131-32; (decreased amount) chd7<ncu101/ncu101> (TL) ZDB-PUB-230131-32; 1 more
- mib1 (MIB E3 ubiquitin protein ligase 1): (decreased size) mib1<ta52b/ta52b> ZDB-PUB-990105-2; (hypotrophic) mib1<ta52b/ta52b> ZDB-PUB-990105-2
- otog (otogelin): (absent) otog<vo66/vo66> (TU) ZDB-PUB-100910-30
- coch (coagulation factor C homolog, cochlin (Limulus polyphemus)): (otolith mineralization decreased process quality) coch<sh536/sh536> ZDB-PUB-211216-18; (erose) coch<sh536/sh536> ZDB-PUB-211216-18
- mko: (decreased size) mko<jj108/jj108> (AB) ZDB-PUB-070629-12
- cldn3c (claudin 3c): (absence of anatomical entity) AB + MO4-cldn3c ZDB-PUB-210529-6
- ext2 (exostosin glycosyltransferase 2): (decreased area) ext2<tw25e/tw25e> ZDB-PUB-220914-11
- peb: (decreased size) peb<jj273/jj273> (AB) ZDB-PUB-070629-12
- abcb6a (ATP binding cassette subfamily B member 6 (LAN blood group) a): (decreased amount) AB + MO8-abcb6a ZDB-PUB-241119-14; (absence of anatomical entity) AB + MO8-abcb6a ZDB-PUB-241119-14
- cldn7a (claudin 7a): (decreased size) AB + MO2-cldn7a ZDB-PUB-170824-4
- cldn7b (claudin 7b): (decreased size) cldn7b<ihb255Gt/ihb255Gt> (AB) ZDB-PUB-170824-4
- dlx3b (distal-less homeobox 3b): (absent) TU + MO1-dlx3b ZDB-PUB-180907-6
- nfe2 (nuclear factor, erythroid 2): (mislocalised) WT + MO1-nfe2 ZDB-PUB-131216-1
- bbs2 (Bardet-Biedl syndrome 2): (malformed) bbs2<sa2952/sa2952> ZDB-PUB-211216-18; (otolith mineralization decreased process quality) bbs2<sa2952/sa2952> ZDB-PUB-211216-18
- gjb8 (gap junction protein beta 8): (adjacent to sagitta) WT + MO1-gjb8 ZDB-PUB-140513-16; (decreased width) WT + MO2-gjb8 ZDB-PUB-140513-16; (adjacent to sagitta) WT + MO2-gjb8 ZDB-PUB-140513-16; 1 more
- cep290 (centrosomal protein 290): (erose) cep290<sa1383/sa1383> ZDB-PUB-211216-18; (otolith mineralization decreased process quality) cep290<sa1383/sa1383> ZDB-PUB-211216-18
- smo (smoothened, frizzled class receptor): (decreased size) smo<jj392/jj392> (AB) ZDB-PUB-070629-12
- hmx3a (H6 family homeobox 3a): (fused with sagitta) hmx3a<su3/su3> (AB) ZDB-PUB-190426-5

Identifier: ZFA:0000530
Synonyms: utricular otolith; utriculith
Parent terms: is a otolith; part of utricle
